orbito-sphenoid
Mus musculus, Alliance of Genome Resources curated wild-type expression

Identifier: EMAPA:18719
Parent terms: part of viscerocranium
Aspect: anatomical structure

Genes expressed here (647):
- 1700009N14Rik (RIKEN cDNA 1700009N14 gene): (TS23, RNA in situ) PMID:21267068
- 1700066M21Rik: (TS23, RNA in situ) PMID:21267068
- 1810009A15Rik (RIKEN cDNA 1810009A15 gene): (TS23, RNA in situ) PMID:21267068
- 1810055G02Rik: (TS23, RNA in situ) PMID:21267068
- 2310057M21Rik: (TS23, RNA in situ) PMID:21267068
- 9630041A04Rik: (TS23, RNA in situ) PMID:21267068
- Abce1: (TS23, RNA in situ) PMID:21267068
- Abtb1: (TS23, RNA in situ) PMID:21267068
- Acot6: (TS23, RNA in situ) PMID:21267068
- Acsbg1: (TS23, RNA in situ) PMID:21267068
- Acsl5: (TS23, RNA in situ) PMID:21267068
- Acsm2: (TS23, RNA in situ) PMID:21267068
- Actrt2: (TS23, RNA in situ) PMID:21267068
- Adam12: (TS23, RNA in situ) PMID:21267068
- Adgra3: (TS23, RNA in situ) PMID:21267068
- Adhfe1: (TS23, RNA in situ) PMID:21267068
- Adk (adenosine kinase): (TS23, RNA in situ) PMID:21267068
- Adpgk: (TS23, RNA in situ) PMID:21267068
- Adrm1: (TS23, RNA in situ) PMID:21267068
- Aif1l: (TS23, RNA in situ) PMID:21267068
- Aimp2: (TS23, RNA in situ) PMID:21267068
- Ak2: (TS23, RNA in situ) PMID:21267068
- Akirin1: (TS23, RNA in situ) PMID:21267068
- Alpl: (TS23, RNA in situ) PMID:21267068
- Amd1: (TS23, RNA in situ) PMID:21267068
- Angel1: (TS23, RNA in situ) PMID:21267068
- Angptl1: (TS23, RNA in situ) PMID:21267068
- Angptl2: (TS23, RNA in situ) PMID:21267068
- Ankrd6: (TS23, RNA in situ) PMID:21267068
- Aoc1l3: (TS23, RNA in situ) PMID:21267068
- Apba2: (TS23, RNA in situ) PMID:21267068
- Apex1: (TS23, RNA in situ) PMID:21267068
- Aprt: (TS23, RNA in situ) PMID:21267068
- Aqp1: (TS23, RNA in situ) PMID:21267068
- Arf2: (TS23, RNA in situ) PMID:21267068
- Arfgap1: (TS23, RNA in situ) PMID:21267068
- Arhgap24: (TS23, RNA in situ) PMID:21267068
- Arhgap27 (Rho GTPase activating protein 27): (TS23, RNA in situ) PMID:21267068
- Asf1b: (TS23, RNA in situ) PMID:21267068
- Atl3: (TS23, RNA in situ) PMID:21267068
- Atp5if1: (TS23, RNA in situ) PMID:21267068
- Atp5mg: (TS23, RNA in situ) PMID:21267068
- Atp6v0a2: (TS23, RNA in situ) PMID:21267068
- Atp6v0c: (TS23, RNA in situ) PMID:21267068
- Atp6v0e: (TS23, RNA in situ) PMID:21267068
- Atp8b2 (ATPase, class I, type 8B, member 2): (TS23, RNA in situ) PMID:21267068
- Aurka: (TS23, RNA in situ) PMID:21267068
- Avpi1: (TS23, RNA in situ) PMID:21267068
- Bacc1: (TS23, RNA in situ) PMID:21267068
- Bambi: (TS23, RNA in situ) PMID:21267068
- BC016548: (TS23, RNA in situ) PMID:21267068
- Bcat1: (TS23, RNA in situ) PMID:21267068
- Bccip: (TS23, RNA in situ) PMID:21267068
- Bcl9l: (TS23, RNA in situ) PMID:21267068
- Bhlhb9: (TS23, RNA in situ) PMID:21267068
- Bmp3: (TS23, RNA in situ) PMID:21267068
- Bora (bora, aurora kinase A activator): (TS23, RNA in situ) PMID:21267068
- Brd2: (TS23, RNA in situ) PMID:21267068
- Brpf3: (TS23, RNA in situ) PMID:21267068
- Bub1b: (TS23, RNA in situ) PMID:21267068
- C1galt1: (TS23, RNA in situ) PMID:21267068
- C1qbp: (TS23, RNA in situ) PMID:21267068
- C1qtnf2: (TS23, RNA in situ) PMID:21267068
- C1qtnf7: (TS23, RNA in situ) PMID:21267068
- C230057M02Rik: (TS23, RNA in situ) PMID:21267068
- Cacybp: (TS23, RNA in situ) PMID:21267068
- Cadm1: (TS23, RNA in situ) PMID:21267068
- Cadm2: (TS23, RNA in situ) PMID:21267068
- Cadps2: (TS23, RNA in situ) PMID:21267068
- Caly: (TS23, RNA in situ) PMID:21267068
- Carmil1: (TS23, RNA in situ) PMID:21267068
- Cartpt: (TS23, RNA in situ) PMID:21267068
- Cbx1 (chromobox 1): (TS23, RNA in situ) PMID:21267068
- Ccdc60: (TS23, RNA in situ) PMID:21267068
- Ccdc88c: (TS23, RNA in situ) PMID:21267068
- Ccl27a (C-C motif chemokine ligand 27A): (TS23, RNA in situ) PMID:21267068
- Ccl27al: (TS23, RNA in situ) PMID:21267068
- Ccn2: (TS23, RNA in situ) PMID:21267068
- Ccn4: (TS23, RNA in situ) PMID:21267068
- Ccnd1: (TS23, RNA in situ) PMID:21267068
- Ccpg1: (TS23, RNA in situ) PMID:21267068
- Cd164: (TS23, RNA in situ) PMID:21267068
- Cd1d2: (TS23, RNA in situ) PMID:21267068
- Cd200: (TS23, RNA in situ) PMID:21267068
- Cd248: (TS23, RNA in situ) PMID:21267068
- Cd36: (TS23, RNA in situ) PMID:21267068
- Cd44: (TS23, RNA in situ) PMID:21267068
- Cd59a: (TS23, RNA in situ) PMID:21267068
- Cd70 (CD70 antigen): (TS23, RNA in situ) PMID:21267068
- Cdca3: (TS23, RNA in situ) PMID:21267068
- Cdh2: (TS23, RNA in situ) PMID:21267068
- Cdkn3 (cyclin dependent kinase inhibitor 3): (TS23, RNA in situ) PMID:21267068
- Cebpz: (TS23, RNA in situ) PMID:21267068
- Cenps: (TS23, RNA in situ) PMID:21267068
- Cercam: (TS23, RNA in situ) PMID:21267068
- Cetn3: (TS23, RNA in situ) PMID:21267068
- Cfap119: (TS23, RNA in situ) PMID:21267068
- Cfap97d2: (TS23, RNA in situ) PMID:21267068
- Cfh: (TS23, RNA in situ) PMID:21267068
- Cgref1: (TS23, RNA in situ) PMID:21267068
- Chad: (TS23, RNA in situ) PMID:21267068
- Chchd3 (coiled-coil-helix-coiled-coil-helix domain containing 3): (TS23, RNA in situ) PMID:21267068
- Chchd5: (TS23, RNA in situ) PMID:21267068
- Cit: (TS23, RNA in situ) PMID:21267068
- Clca2 (chloride channel accessory 2): (TS23, RNA in situ) PMID:21267068
- Clca3a1: (TS23, RNA in situ) PMID:21267068
- Clint1 (clathrin interactor 1): (TS23, RNA in situ) PMID:21267068
- Clk3: (TS23, RNA in situ) PMID:21267068
- Cngb1: (TS23, RNA in situ) PMID:21267068
- Cnmd: (TS23, RNA in situ) PMID:21267068
- Cnot7: (TS23, RNA in situ) PMID:21267068
- Col12a1: (TS24, immunohistochemistry) PMID:8334298
- Col14a1: (TS23, RNA in situ) PMID:21267068
- Col19a1: (TS23, RNA in situ) PMID:21267068
- Col20a1: (TS23, RNA in situ) PMID:21267068
- Col24a1: (TS23, RNA in situ) PMID:21267068
- Col27a1: (TS23, RNA in situ) PMID:21267068
- Col4a6: (TS23, RNA in situ) PMID:21267068
- Col8a1: (TS23, RNA in situ) PMID:21267068
- Col9a1 (collagen, type IX, alpha 1): (TS23, RNA in situ) PMID:21267068
- Col9a3 (collagen, type IX, alpha 3): (TS23, RNA in situ) PMID:21267068
- Colec12: (TS23, RNA in situ) PMID:21267068
- Commd9: (TS23, RNA in situ) PMID:21267068
- Copb1: (TS23, RNA in situ) PMID:21267068
- Copg1: (TS23, RNA in situ) PMID:21267068
- Cops5: (TS23, RNA in situ) PMID:21267068
- Cops7b: (TS23, RNA in situ) PMID:21267068
- Coxfa4: (TS23, RNA in situ) PMID:21267068
- Creb3: (TS23, RNA in situ) PMID:21267068
- Creb3l1: (TS23, RNA in situ) PMID:21267068
- Creld2: (TS23, RNA in situ) PMID:21267068
- Crispld1: (TS23, RNA in situ) PMID:21267068
- Crygd: (TS23, RNA in situ) PMID:21267068
- Cspg4: (TS23, RNA in situ) PMID:21267068
- Csrp2: (TS23, RNA in situ) PMID:21267068
- Cthrc1: (TS23, RNA in situ) PMID:21267068
- Cttnbp2nl: (TS23, RNA in situ) PMID:21267068
- Cul7: (TS23, RNA in situ) PMID:21267068
- Cyb5b: (TS23, RNA in situ) PMID:21267068
- Cyfip2: (TS23, RNA in situ) PMID:21267068
- Cyp20a1 (cytochrome P450, family 20, subfamily a, polypeptide 1): (TS23, RNA in situ) PMID:21267068
- Cytl1: (TS23, RNA in situ) PMID:21267068
- Dad1: (TS23, RNA in situ) PMID:21267068
- Dap: (TS23, RNA in situ) PMID:21267068
- Dapk2 (death-associated protein kinase 2): (TS23, RNA in situ) PMID:21267068
- Dct: (TS23, RNA in situ) PMID:21267068
- Dctd: (TS23, RNA in situ) PMID:21267068
- Dctpp1: (TS23, RNA in situ) PMID:21267068
- Ddx19b: (TS23, RNA in situ) PMID:21267068
- Deaf1: (TS23, RNA in situ) PMID:21267068
- Dkk1: (TS23, RNA in situ) PMID:21267068
- Dlgap2 (DLG associated protein 2): (TS23, RNA in situ) PMID:21267068
- Dlx3: (TS23, RNA in situ) PMID:21267068
- Dmp1: (TS23, RNA in situ) PMID:21267068
- Dnajc18: (TS23, RNA in situ) PMID:21267068
- Dnmt3b: (TS23, RNA in situ) PMID:21267068
- Dync2i1: (TS23, RNA in situ) PMID:21267068
- E330013P04Rik: (TS23, RNA in situ) PMID:21267068
- Ebi3: (TS23, RNA in situ) PMID:21267068
- Ebp: (TS23, RNA in situ) PMID:21267068
- Eeig1: (TS23, RNA in situ) PMID:21267068
- Eepd1: (TS23, RNA in situ) PMID:21267068
- Eif2s1: (TS23, RNA in situ) PMID:21267068
- Eln: (TS23, RNA in situ) PMID:21267068
- Eloc: (TS23, RNA in situ) PMID:21267068
- Eme1: (TS23, RNA in situ) PMID:21267068
- Emp3: (TS23, RNA in situ) PMID:21267068
- Entpd3 (ectonucleoside triphosphate diphosphohydrolase 3): (TS23, RNA in situ) PMID:21267068
- Epb41l2: (TS23, RNA in situ) PMID:21267068
- Eprs1: (TS23, RNA in situ) PMID:21267068
- Epyc: (TS23, RNA in situ) PMID:21267068
- Erh: (TS23, RNA in situ) PMID:21267068
- Erlec1: (TS23, RNA in situ) PMID:21267068
- Erp44: (TS23, RNA in situ) PMID:21267068
- Esx1: (TS23, RNA in situ) PMID:21267068
- Ets2: (TS23, RNA in situ) PMID:21267068
- Extl1: (TS23, RNA in situ) PMID:21267068
- Faap100: (TS23, RNA in situ) PMID:21267068
- Fabp3: (TS23, RNA in situ) PMID:21267068
- Fam110d: (TS23, RNA in situ) PMID:21267068
- Fam111a: (TS23, RNA in situ) PMID:21267068
- Fam163b: (TS23, RNA in situ) PMID:21267068
- Fam174b: (TS23, RNA in situ) PMID:21267068
- Fam180a: (TS23, RNA in situ) PMID:21267068
- Fap: (TS23, RNA in situ) PMID:21267068
- Fasn: (TS23, RNA in situ) PMID:21267068
- Fat3 (FAT atypical cadherin 3): (TS23, RNA in situ) PMID:21267068
- Fbln2: (TS23, RNA in situ) PMID:21267068
- Fbln7: (TS23, RNA in situ) PMID:21267068
- Fbxl15: (TS23, RNA in situ) PMID:21267068
- Fbxo4: (TS23, RNA in situ) PMID:21267068
- Fcgrt: (TS23, RNA in situ) PMID:21267068
- Fdps: (TS23, RNA in situ) PMID:21267068
- Fgfrl1: (TS23, RNA in situ) PMID:21267068
- Fkbp11 (FK506 binding protein 11): (TS23, RNA in situ) PMID:21267068
- Fkbp14: (TS23, RNA in situ) PMID:21267068
- Fkbp1a: (TS23, RNA in situ) PMID:21267068
- Fkbp7: (TS23, RNA in situ) PMID:21267068
- Fkbp9: (TS23, RNA in situ) PMID:21267068
- Flnb (filamin, beta): (TS23, RNA in situ) PMID:21267068
- Fmod: (TS23, RNA in situ) PMID:21267068
- Foxc2: (TS23, RNA in situ) PMID:21267068
- Foxi1: (TS23, RNA in situ) PMID:21267068
- Foxp1: (TS23, RNA in situ) PMID:21267068
- Foxp2: (TS23, RNA in situ) PMID:21267068
- Foxp4: (TS23, RNA in situ) PMID:21267068
- Fras1: (TS23, RNA in situ) PMID:21267068
- Frmd8: (TS23, RNA in situ) PMID:21267068
- Fry: (TS23, RNA in situ) PMID:21267068
- Frzb: (TS23, RNA in situ) PMID:21267068
- Fzd9: (TS23, RNA in situ) PMID:21267068
- Fzr1: (TS23, RNA in situ) PMID:21267068
- Gaa: (TS23, RNA in situ) PMID:21267068
- Gadd45b: (TS23, RNA in situ) PMID:21267068
- Gale (galactose-4-epimerase, UDP): (TS23, RNA in situ) PMID:21267068
- Galnt1: (TS23, RNA in situ) PMID:21267068
- Gask1a: (TS23, RNA in situ) PMID:21267068
- Gdap2: (TS23, RNA in situ) PMID:21267068
- Get1: (TS23, RNA in situ) PMID:21267068
- Gfy: (TS23, RNA in situ) PMID:21267068
- Gli1: (TS23, RNA in situ) PMID:21267068
- Gm4755: (TS23, RNA in situ) PMID:21267068
- Gnl3: (TS23, RNA in situ) PMID:21267068
- Golt1b (golgi transport 1B): (TS23, RNA in situ) PMID:21267068
- Gpa33: (TS23, RNA in situ) PMID:21267068
- Gpc1 (glypican 1): (TS23, RNA in situ) PMID:21267068
- Gpr153: (TS23, RNA in situ) PMID:21267068
- Gpr19: (TS23, RNA in situ) PMID:21267068
- Gprin1: (TS23, RNA in situ) PMID:21267068
- Grem1: (TS23, RNA in situ) PMID:21267068
- Grpel1: (TS23, RNA in situ) PMID:21267068
- Gstm5: (TS23, RNA in situ) PMID:21267068
- Gucy1a1: (TS23, RNA in situ) PMID:21267068
- Gusb: (TS23, RNA in situ) PMID:21267068
- Gxylt2: (TS23, RNA in situ) PMID:21267068
- H1f6: (TS23, RNA in situ) PMID:21267068
- H2-T13: (TS23, RNA in situ) PMID:21267068
- H2-T22: (TS23, RNA in situ) PMID:21267068
- Hadh: (TS23, RNA in situ) PMID:21267068
- Haus4 (HAUS augmin-like complex, subunit 4): (TS23, RNA in situ) PMID:21267068
- Hdgf: (TS23, RNA in situ) PMID:21267068
- Herpud1: (TS23, RNA in situ) PMID:21267068
- Hey1: (TS23, RNA in situ) PMID:21267068
- Hip1r: (TS23, RNA in situ) PMID:21267068
- Hmox2: (TS23, RNA in situ) PMID:21267068
- Hprt1: (TS23, RNA in situ) PMID:21267068
- Hpse (heparanase): (TS23, RNA in situ) PMID:21267068
- Iars1: (TS23, RNA in situ) PMID:21267068
- Ibsp: (TS23, RNA in situ) PMID:21267068
- Id3 (inhibitor of DNA binding 3): (TS25, RNA in situ) PMID:7547505
- Idh3a: (TS23, RNA in situ) PMID:21267068
- Idi1: (TS23, RNA in situ) PMID:21267068
- Ifi205: (TS23, RNA in situ) PMID:21267068
- Ifi30: (TS23, RNA in situ) PMID:21267068
- Ifngr1: (TS23, RNA in situ) PMID:21267068
- Ihh: (TS23, RNA in situ) PMID:21267068
- Il12rb1: (TS23, RNA in situ) PMID:21267068
- Il17rc: (TS23, RNA in situ) PMID:21267068
- Il21r: (TS23, RNA in situ) PMID:21267068
- Ing4: (TS23, RNA in situ) PMID:21267068
- Inhba: (TS23, RNA in situ) PMID:21267068
- Inpp5a: (TS23, RNA in situ) PMID:21267068
- Iqgap1: (TS23, RNA in situ) PMID:21267068
- Iqsec1: (TS23, RNA in situ) PMID:21267068
- Itga10: (TS23, RNA in situ) PMID:21267068
- Itgb1: (TS23, RNA in situ) PMID:21267068
- Itpr3: (TS23, RNA in situ) PMID:21267068
- Ivns1abp: (TS23, RNA in situ) PMID:21267068
- Jagn1: (TS23, RNA in situ) PMID:21267068
- Jak2: (TS23, RNA in situ) PMID:21267068
- Kank1: (TS23, RNA in situ) PMID:21267068
- Kars1: (TS23, RNA in situ) PMID:21267068
- Kat2a: (TS23, RNA in situ) PMID:21267068
- Katnb1: (TS23, RNA in situ) PMID:21267068
- Kcnmb1: (TS23, RNA in situ) PMID:21267068
- Kdelr2: (TS23, RNA in situ) PMID:21267068
- Kdelr3: (TS23, RNA in situ) PMID:21267068
- Kif2c: (TS23, RNA in situ) PMID:21267068
- Kif5a (kinesin family member 5A): (TS23, RNA in situ) PMID:21267068
- Kirrel1: (TS23, RNA in situ) PMID:21267068
- Klf2: (TS23, RNA in situ) PMID:21267068
- Klf4: (TS23, RNA in situ) PMID:21267068
- Klf9: (TS23, RNA in situ) PMID:21267068
- Klk7: (TS23, RNA in situ) PMID:21267068
- Krt27: (TS23, RNA in situ) PMID:21267068
- Lamp1: (TS23, RNA in situ) PMID:21267068
- Lars1: (TS23, RNA in situ) PMID:21267068
- Ldlr: (TS23, RNA in situ) PMID:21267068
- Lgi2: (TS23, RNA in situ) PMID:21267068
- Lhx4: (TS23, RNA in situ) PMID:21267068
- Lifr: (TS23, RNA in situ) PMID:21267068
- Loxl3: (TS23, RNA in situ) PMID:21267068
- Loxl4: (TS23, RNA in situ) PMID:21267068
- Lpar3: (TS23, RNA in situ) PMID:21267068
- Lrrcc1: (TS23, RNA in situ) PMID:21267068
- Lrrfip2: (TS23, RNA in situ) PMID:21267068
- Ltbp2: (TS23, RNA in situ) PMID:21267068
- Ltbr: (TS23, RNA in situ) PMID:21267068
- Ltv1: (TS23, RNA in situ) PMID:21267068
- Lypd10: (TS23, RNA in situ) PMID:21267068
- Lyzl4: (TS23, RNA in situ) PMID:21267068
- Mapk15 (mitogen-activated protein kinase 15): (TS23, RNA in situ) PMID:21267068
- Mapk8ip2 (mitogen-activated protein kinase 8 interacting protein 2): (TS23, RNA in situ) PMID:21267068
- Marchf2: (TS23, RNA in situ) PMID:21267068
- Matn1: (TS23, RNA in situ) PMID:21267068
- Mdfi: (TS23, RNA in situ) PMID:21267068
- Mef2c: (TS23, RNA in situ) PMID:21267068
- Melk (maternal embryonic leucine zipper kinase): (TS23, RNA in situ) PMID:21267068
- Meox2: (TS23, RNA in situ) PMID:21267068
- Metrnl (meteorin, glial cell differentiation regulator-like): (TS23, RNA in situ) PMID:21267068
- Mettl22: (TS23, RNA in situ) PMID:21267068
- Mgat2: (TS23, RNA in situ) PMID:21267068
- Mia: (TS23, RNA in situ) PMID:21267068
- Mir140: (TS23, RNA in situ) PMID:21267068
- Mir199a-1 (microRNA 199a-1): (TS23, RNA in situ) PMID:21267068
- Mir199a-2: (TS23, RNA in situ) PMID:21267068
- Mir218-1: (TS23, RNA in situ) PMID:21267068
- Mir218-2: (TS23, RNA in situ) PMID:21267068
- Mir292: (TS23, RNA in situ) PMID:21267068
- Mir29b-1: (TS23, RNA in situ) PMID:21267068
- Mir29b-2: (TS23, RNA in situ) PMID:21267068
- Mir29c: (TS23, RNA in situ) PMID:21267068
- Mir300 (microRNA 300): (TS23, RNA in situ) PMID:21267068
- Mir331: (TS23, RNA in situ) PMID:21267068
- Mir339: (TS23, RNA in situ) PMID:21267068
- Mir34b: (TS23, RNA in situ) PMID:21267068
- Mir34c: (TS23, RNA in situ) PMID:21267068
- Mir350: (TS23, RNA in situ) PMID:21267068
- Mir409: (TS23, RNA in situ) PMID:21267068
- Mir412: (TS23, RNA in situ) PMID:21267068
- Mir434: (TS23, RNA in situ) PMID:21267068
- Mir450-1: (TS23, RNA in situ) PMID:21267068
- Mir450-2: (TS23, RNA in situ) PMID:21267068
- Mir455: (TS23, RNA in situ) PMID:21267068
- Mir470: (TS23, RNA in situ) PMID:21267068
- Mir484 (microRNA 484): (TS23, RNA in situ) PMID:21267068
- Mir485: (TS23, RNA in situ) PMID:21267068
- Mir493: (TS23, RNA in situ) PMID:21267068
- Mir501: (TS23, RNA in situ) PMID:21267068
- Mir503: (TS23, RNA in situ) PMID:21267068
- Mir505: (TS23, RNA in situ) PMID:21267068
- Mir509: (TS23, RNA in situ) PMID:21267068
- Mir540: (TS23, RNA in situ) PMID:21267068
- Mir615: (TS23, RNA in situ) PMID:21267068
- Mir668: (TS23, RNA in situ) PMID:21267068
- Mir676 (microRNA 676): (TS23, RNA in situ) PMID:21267068
- Mir686: (TS23, RNA in situ) PMID:21267068
- Mir697: (TS23, RNA in situ) PMID:21267068
- Mir700: (TS23, RNA in situ) PMID:21267068
- Mir721: (TS23, RNA in situ) PMID:21267068
- Mir742: (TS23, RNA in situ) PMID:21267068
- Mir743b: (TS23, RNA in situ) PMID:21267068
- Mir763: (TS23, RNA in situ) PMID:21267068
- Mir770 (microRNA 770): (TS23, RNA in situ) PMID:21267068
- Mir804: (TS23, RNA in situ) PMID:21267068
- Mir875: (TS23, RNA in situ) PMID:21267068
- Mir93: (TS23, RNA in situ) PMID:21267068
- Mlec: (TS23, RNA in situ) PMID:21267068
- Mlxip: (TS23, RNA in situ) PMID:21267068
- Mospd2: (TS23, RNA in situ) PMID:21267068
- Mphosph6: (TS23, RNA in situ) PMID:21267068
- Mrpl17: (TS23, RNA in situ) PMID:21267068
- Mrpl20: (TS23, RNA in situ) PMID:21267068
- Mrpl54: (TS23, RNA in situ) PMID:21267068
- Mrps18c: (TS23, RNA in situ) PMID:21267068
- Mtap: (TS23, RNA in situ) PMID:21267068
- Mtch2: (TS23, RNA in situ) PMID:21267068
- Mthfd1l: (TS23, RNA in situ) PMID:21267068
- Mvk (mevalonate kinase): (TS23, RNA in situ) PMID:21267068
- Mxd4: (TS23, RNA in situ) PMID:21267068
- Mxra8: (TS23, RNA in situ) PMID:21267068
- Mybbp1a: (TS23, RNA in situ) PMID:21267068
- Myc: (TS23, RNA in situ) PMID:21267068
- Myo19: (TS23, RNA in situ) PMID:21267068
- Naga: (TS23, RNA in situ) PMID:21267068
- Nans: (TS23, RNA in situ) PMID:21267068
- Ncmap: (TS23, RNA in situ) PMID:21267068
- Ndel1: (TS23, RNA in situ) PMID:21267068
- Ndn: (TS23, RNA in situ) PMID:21267068
- Ndufa9: (TS23, RNA in situ) PMID:21267068
- Ndufb11b: (TS23, RNA in situ) PMID:21267068
- Ndufs1: (TS23, RNA in situ) PMID:21267068
- Ndufs3: (TS23, RNA in situ) PMID:21267068
- Ndufv1: (TS23, RNA in situ) PMID:21267068
- Ndufv2: (TS23, RNA in situ) PMID:21267068
- Nexmif: (TS23, RNA in situ) PMID:21267068
- Nhp2: (TS23, RNA in situ) PMID:21267068
- Noa1: (TS23, RNA in situ) PMID:21267068
- Npnt: (TS23, RNA in situ) PMID:21267068
- Nrf1: (TS23, RNA in situ) PMID:21267068
- Nrm: (TS23, RNA in situ) PMID:21267068
- Nt5dc2: (TS23, RNA in situ) PMID:21267068
- Nuak1: (TS23, RNA in situ) PMID:21267068
- Nupr1: (TS23, RNA in situ) PMID:21267068
- Odr4: (TS23, RNA in situ) PMID:21267068
- Olfm2: (TS23, RNA in situ) PMID:21267068
- Opn3: (TS23, RNA in situ) PMID:21267068
- Os9: (TS23, RNA in situ) PMID:21267068
- Ost4: (TS23, RNA in situ) PMID:21267068
- P2rx4: (TS23, RNA in situ) PMID:21267068
- P3h1: (TS23, RNA in situ) PMID:21267068
- P3h4: (TS23, RNA in situ) PMID:21267068
- P4ha2: (TS23, RNA in situ) PMID:21267068
- P4ha3: (TS23, RNA in situ) PMID:21267068
- Panx3: (TS23, RNA in situ) PMID:21267068
- Papss2: (TS23, RNA in situ) PMID:21267068
- Pard6g: (TS23, RNA in situ) PMID:21267068
- Pcca: (TS23, RNA in situ) PMID:21267068
- Pcdhga12: (TS23, RNA in situ) PMID:21267068
- Pcolce2: (TS23, RNA in situ) PMID:21267068
- Pcsk6: (TS23, RNA in situ) PMID:21267068
- Pde1b: (TS23, RNA in situ) PMID:21267068
- Pdgfa: (TS23, RNA in situ) PMID:21267068
- Pdia5: (TS23, RNA in situ) PMID:21267068
- Pdk1: (TS23, RNA in situ) PMID:21267068
- Pdx1: (TS23, RNA in situ) PMID:21267068
- Pdxk: (TS23, RNA in situ) PMID:21267068
- Pebp4: (TS23, RNA in situ) PMID:21267068
- Peli2: (TS23, RNA in situ) PMID:21267068
- Pelo: (TS23, RNA in situ) PMID:21267068
- Pfkfb3: (TS23, RNA in situ) PMID:21267068
- Pfkl: (TS23, RNA in situ) PMID:21267068
- Pgd: (TS23, RNA in situ) PMID:21267068
- Phf11d: (TS23, RNA in situ) PMID:21267068
- Phf21a: (TS25, RNA in situ) PMID:22770980
- Phospho1 (phosphatase, orphan 1): (TS23, RNA in situ) PMID:21267068
- Pik3c3 (phosphatidylinositol 3-kinase catalytic subunit type 3): (TS23, RNA in situ) PMID:21267068
- Pithd1: (TS23, RNA in situ) PMID:21267068
- Pitrm1: (TS23, RNA in situ) PMID:21267068
- Pla2g2e: (TS23, RNA in situ) PMID:21267068
- Plcd1: (TS23, RNA in situ) PMID:21267068
- Plcg2: (TS23, RNA in situ) PMID:21267068
- Plekha2 (pleckstrin homology domain containing A2): (TS23, RNA in situ) PMID:21267068
- Plekha3: (TS23, RNA in situ) PMID:21267068
- Plekhb1: (TS23, RNA in situ) PMID:21267068
- Pno1: (TS23, RNA in situ) PMID:21267068
- Podn: (TS23, RNA in situ) PMID:21267068
- Pomt2: (TS23, RNA in situ) PMID:21267068
- Pop4: (TS23, RNA in situ) PMID:21267068
- Pop5: (TS23, RNA in situ) PMID:21267068
- Ppa1: (TS23, RNA in situ) PMID:21267068
- Ppfibp2 (PTPRF interacting protein, binding protein 2 (liprin beta 2)): (TS23, RNA in situ) PMID:21267068
- Ppib: (TS23, RNA in situ) PMID:21267068
- Ppil1: (TS23, RNA in situ) PMID:21267068
- Ppp2r2b: (TS23, RNA in situ) PMID:21267068
- Prcp: (TS23, RNA in situ) PMID:21267068
- Prex1: (TS23, RNA in situ) PMID:21267068
- Prim2: (TS23, RNA in situ) PMID:21267068
- Proser2: (TS23, RNA in situ) PMID:21267068
- Prr27: (TS23, RNA in situ) PMID:21267068
- Prrx2: (TS23, RNA in situ) PMID:21267068
- Psma1 (proteasome subunit alpha 1): (TS23, RNA in situ) PMID:21267068
- Psma3: (TS23, RNA in situ) PMID:21267068
- Psmb3: (TS23, RNA in situ) PMID:21267068
- Psmd12: (TS23, RNA in situ) PMID:21267068
- Psmd9: (TS23, RNA in situ) PMID:21267068
- Psme4: (TS23, RNA in situ) PMID:21267068
- Ptgfr: (TS23, RNA in situ) PMID:21267068
- Pth1r: (TS23, RNA in situ) PMID:21267068
- Ptprv (protein tyrosine phosphatase receptor type V): (TS23, RNA in situ) PMID:21267068
- Pxylp1: (TS23, RNA in situ) PMID:21267068
- Pycr1: (TS23, RNA in situ) PMID:21267068
- Qki (quaking, KH domain containing RNA binding): (TS23, RNA in situ) PMID:21267068
- Rab11fip4: (TS23, RNA in situ) PMID:21267068
- Rai14: (TS23, RNA in situ) PMID:21267068
- Ramp1: (TS23, RNA in situ) PMID:21267068
- Rasa3: (TS23, RNA in situ) PMID:21267068
- Rbm46: (TS23, RNA in situ) PMID:21267068
- Rcc2 (regulator of chromosome condensation 2): (TS23, RNA in situ) PMID:21267068
- Rcn2: (TS23, RNA in situ) PMID:21267068
- Rcor2: (TS23, RNA in situ) PMID:21267068
- Rflna: (TS23, RNA in situ) PMID:21267068
- Rgs7: (TS23, RNA in situ) PMID:21267068
- Rhbdl2: (TS23, RNA in situ) PMID:21267068
- Ribc2: (TS23, RNA in situ) PMID:21267068
- Rit1: (TS23, RNA in situ) PMID:21267068
- Rlbp1: (TS23, RNA in situ) PMID:21267068
- Rnaset2a: (TS23, RNA in situ) PMID:21267068
- Rnaset2b: (TS23, RNA in situ) PMID:21267068
- Rnf144b (ring finger protein 144B): (TS23, RNA in situ) PMID:21267068
- Rpl35a: (TS23, RNA in situ) PMID:21267068
- Rspo3 (R-spondin 3): (TS23, RNA in situ) PMID:21267068
- Runx1: (TS23, RNA in situ) PMID:21267068
- Runx2: (TS23, RNA in situ) PMID:21267068
- Runx3: (TS23, RNA in situ) PMID:21267068
- Ruvbl2: (TS23, RNA in situ) PMID:21267068
- Sars1: (TS23, RNA in situ) PMID:21267068
- Satb2: (TS23, RNA in situ) PMID:21267068
- Sbf1: (TS23, RNA in situ) PMID:21267068
- Scamp4: (TS23, RNA in situ) PMID:21267068
- Scd3: (TS23, RNA in situ) PMID:21267068
- Scn5a: (TS23, RNA in situ) PMID:21267068
- Scrg1: (TS23, RNA in situ) PMID:21267068
- Scyl1: (TS23, RNA in situ) PMID:21267068
- Sdc2: (TS23, RNA in situ) PMID:21267068
- Sdc4: (TS23, RNA in situ) PMID:21267068
- Sec11a: (TS23, RNA in situ) PMID:21267068
- Sec11c: (TS23, RNA in situ) PMID:21267068
- Sec16b: (TS23, RNA in situ) PMID:21267068
- Sec23a: (TS23, RNA in situ) PMID:21267068
- Selenom: (TS23, RNA in situ) PMID:21267068
- Selenos: (TS23, RNA in situ) PMID:21267068
- Sem1: (TS23, RNA in situ) PMID:21267068
- Serinc3: (TS23, RNA in situ) PMID:21267068
- Serp1: (TS23, RNA in situ) PMID:21267068
- Sf3b5: (TS23, RNA in situ) PMID:21267068
- Sgms2: (TS23, RNA in situ) PMID:21267068
- Sh3pxd2b: (TS23, RNA in situ) PMID:21267068
- Shc2: (TS23, RNA in situ) PMID:21267068
- Shisa3: (TS23, RNA in situ) PMID:21267068
- Shisa7: (TS23, RNA in situ) PMID:21267068
- Shmt2: (TS23, RNA in situ) PMID:21267068
- Slc13a1 (solute carrier family 13 (sodium/sulfate symporters), member 1): (TS23, RNA in situ) PMID:21267068
- Slc16a4: (TS23, RNA in situ) PMID:21267068
- Slc1a5: (TS23, RNA in situ) PMID:21267068
- Slc22a6: (TS23, RNA in situ) PMID:21267068
- Slc25a13 (solute carrier family 25 (mitochondrial carrier, adenine nucleotide translocator), member 13): (TS23, RNA in situ) PMID:21267068
- Slc25a46: (TS23, RNA in situ) PMID:21267068
- Slc26a2: (TS23, RNA in situ) PMID:21267068
- Slc26a7: (TS23, RNA in situ) PMID:21267068
- Slc30a5 (solute carrier family 30 (zinc transporter), member 5): (TS23, RNA in situ) PMID:21267068
- Slc34a1: (TS23, RNA in situ) PMID:21267068
- Slc35b1: (TS23, RNA in situ) PMID:21267068
- Slc35b2 (solute carrier family 35, member B2): (TS23, RNA in situ) PMID:21267068
- Slc35e1: (TS23, RNA in situ) PMID:21267068
- Slc36a2: (TS23, RNA in situ) PMID:21267068
- Slc38a10: (TS23, RNA in situ) PMID:21267068
- Slc39a14 (solute carrier family 39 (zinc transporter), member 14): (TS23, RNA in situ) PMID:21267068
- Slc44a1: (TS23, RNA in situ) PMID:21267068
- Slc68a1: (TS23, RNA in situ) PMID:21267068
- Slc7a1: (TS23, RNA in situ) PMID:21267068
- Slc8a3: (TS23, RNA in situ) PMID:21267068
- Slc9a2: (TS23, RNA in situ) PMID:21267068
- Smad4: (TS23, RNA in situ) PMID:21267068
- Smc2: (TS23, RNA in situ) PMID:21267068
- Smdt1: (TS23, RNA in situ) PMID:21267068
- Smim14: (TS23, RNA in situ) PMID:21267068
- Snx5: (TS23, RNA in situ) PMID:21267068
- Sod2: (TS23, RNA in situ) PMID:21267068
- Sorbs1: (TS23, RNA in situ) PMID:21267068
- Sox9: (TS23, RNA in situ) PMID:21267068
- Spats2l (spermatogenesis associated, serine-rich 2-like): (TS23, RNA in situ) PMID:21267068
- Spmip6: (TS23, RNA in situ) PMID:21267068
- Sppl2a: (TS23, RNA in situ) PMID:21267068
- Srebf1 (sterol regulatory element binding transcription factor 1): (TS23, RNA in situ) PMID:21267068
- Srfbp1: (TS23, RNA in situ) PMID:21267068
- Srprb: (TS23, RNA in situ) PMID:21267068
- Srpx2: (TS23, RNA in situ) PMID:21267068
- Ss18l2: (TS23, RNA in situ) PMID:21267068
- Ssr1: (TS23, RNA in situ) PMID:21267068
- Ssr2: (TS23, RNA in situ) PMID:21267068
- Ssr4: (TS23, RNA in situ) PMID:21267068
- Stard3nl: (TS23, RNA in situ) PMID:21267068
- Stat4: (TS23, RNA in situ) PMID:21267068
- Steap3: (TS23, RNA in situ) PMID:21267068
- Stk32b: (TS23, RNA in situ) PMID:21267068
- Stk35: (TS23, RNA in situ) PMID:21267068
- Stk36: (TS23, RNA in situ) PMID:21267068
- Stmn3: (TS23, RNA in situ) PMID:21267068
- Stt3a: (TS23, RNA in situ) PMID:21267068
- Suclg2: (TS23, RNA in situ) PMID:21267068
- Sugp2: (TS23, RNA in situ) PMID:21267068
- Sult1c2: (TS23, RNA in situ) PMID:21267068
- Supt16 (SPT16, facilitates chromatin remodeling subunit): (TS23, RNA in situ) PMID:21267068
- Suz12: (TS23, RNA in situ) PMID:21267068
- Syna: (TS23, RNA in situ) PMID:21267068
- Synpo: (TS23, RNA in situ) PMID:21267068
- Taco1: (TS23, RNA in situ) PMID:21267068
- Tars1: (TS23, RNA in situ) PMID:21267068
- Tbrg1: (TS23, RNA in situ) PMID:21267068
- Tcam1: (TS23, RNA in situ) PMID:21267068
- Tcf25 (transcription factor 25 (basic helix-loop-helix)): (TS23, RNA in situ) PMID:21267068
- Tent5a (terminal nucleotidyltransferase 5A): (TS23, RNA in situ) PMID:21267068
- Tex48: (TS23, RNA in situ) PMID:21267068
- Tgfa: (TS23, RNA in situ) PMID:21267068
- Tgfb1: (TS23, RNA in situ) PMID:21267068
- Tgfbi: (TS23, RNA in situ) PMID:21267068
- Tgm2: (TS23, RNA in situ) PMID:21267068
- Timcc: (TS23, RNA in situ) PMID:21267068
- Timm23: (TS23, RNA in situ) PMID:21267068
- Timm9: (TS23, RNA in situ) PMID:21267068
- Tm9sf2: (TS23, RNA in situ) PMID:21267068
- Tmc1: (TS23, RNA in situ) PMID:21267068
- Tmc3: (TS23, RNA in situ) PMID:21267068
- Tmc5: (TS23, RNA in situ) PMID:21267068
- Tmed3: (TS23, RNA in situ) PMID:21267068
- Tmem119: (TS23, RNA in situ) PMID:21267068
- Tmem25: (TS23, RNA in situ) PMID:21267068
- Tmem50b: (TS23, RNA in situ) PMID:21267068
- Tmem59 (transmembrane protein 59): (TS23, RNA in situ) PMID:21267068
- Tmem70: (TS23, RNA in situ) PMID:21267068
- Tmem86a: (TS23, RNA in situ) PMID:21267068
- Tmod3: (TS23, RNA in situ) PMID:21267068
- Tmsb15l: (TS23, RNA in situ) PMID:21267068
- Tnc: (TS23, RNA in situ) PMID:21267068
- Tnfaip1: (TS23, RNA in situ) PMID:21267068
- Tnfsf12: (TS23, RNA in situ) PMID:21267068
- Tnfsf4: (TS23, RNA in situ) PMID:21267068
- Tnfsf9: (TS23, RNA in situ) PMID:21267068
- Tnmd: (TS23, RNA in situ) PMID:21267068
- Tns3: (TS23, RNA in situ) PMID:21267068
- Tns4: (TS23, RNA in situ) PMID:21267068
- Tob2 (transducer of ERBB2, 2): (TS23, RNA in situ) PMID:21267068
- Tox: (TS23, RNA in situ) PMID:21267068
- Trip10: (TS23, RNA in situ) PMID:21267068
- Trmt10a: (TS23, RNA in situ) PMID:21267068
- Trnp1: (TS23, RNA in situ) PMID:21267068
- Trps1: (TS23, RNA in situ) PMID:21267068
- Trpv4: (TS23, RNA in situ) PMID:21267068
- Tsc22d3 (TSC22 domain family, member 3): (TS23, RNA in situ) PMID:21267068
- Tsga10ip: (TS23, RNA in situ) PMID:21267068
- Tspan11 (tetraspanin 11): (TS23, RNA in situ) PMID:21267068
- Tspan3: (TS23, RNA in situ) PMID:21267068
- Tspan4: (TS23, RNA in situ) PMID:21267068
- Ttc16: (TS23, RNA in situ) PMID:21267068
- Tut7: (TS23, RNA in situ) PMID:21267068
- U2af1 (U2 small nuclear ribonucleoprotein auxiliary factor (U2AF) 1): (TS23, RNA in situ) PMID:21267068
- Ube2e1 (ubiquitin-conjugating enzyme E2E 1): (TS23, RNA in situ) PMID:21267068
- Ube2j1: (TS23, RNA in situ) PMID:21267068
- Ubxn10: (TS23, RNA in situ) PMID:21267068
- Uchl5: (TS23, RNA in situ) PMID:21267068
- Uck2: (TS23, RNA in situ) PMID:21267068
- Ufsp2: (TS23, RNA in situ) PMID:21267068
- Unc5a: (TS23, RNA in situ) PMID:21267068
- Unc5c (unc-5 netrin receptor C): (TS23, RNA in situ) PMID:21267068
- Unc5cl: (TS23, RNA in situ) PMID:21267068
- Upk2: (TS23, RNA in situ) PMID:21267068
- Uqcr10: (TS23, RNA in situ) PMID:21267068
- Uqcrc2: (TS23, RNA in situ) PMID:21267068
- Vasn: (TS23, RNA in situ) PMID:21267068
- Vill: (TS23, RNA in situ) PMID:21267068
- Vldlr: (TS23, RNA in situ) PMID:21267068
- Vps37b: (TS23, RNA in situ) PMID:21267068
- Vwce: (TS23, RNA in situ) PMID:21267068
- Wfs1: (TS23, RNA in situ) PMID:21267068
- Wscd2: (TS23, RNA in situ) PMID:21267068
- Wwp2: (TS23, RNA in situ) PMID:21267068
- Xrcc6: (TS23, RNA in situ) PMID:21267068
- Yipf5: (TS23, RNA in situ) PMID:21267068
- Zbtb7c: (TS23, RNA in situ) PMID:21267068
- Zc3h18: (TS23, RNA in situ) PMID:21267068
- Zc3h7a: (TS23, RNA in situ) PMID:21267068
- Zcchc3: (TS23, RNA in situ) PMID:21267068
- Zfhx3: (TS23, RNA in situ) PMID:21267068
- Zfp469: (TS23, RNA in situ) PMID:21267068
- Zfp553: (TS23, RNA in situ) PMID:21267068
- Zfp932: (TS23, RNA in situ) PMID:21267068
